Organism: Homo sapiens
Source: DGIdb

Targets (4):
- ADORA1 (adenosine A1 receptor): agonist; GuideToPharmacology
- ADORA2A (adenosine A2a receptor): agonist; GuideToPharmacology
- ADORA2B (adenosine A2b receptor): agonist; GuideToPharmacology
- ADORA3 (adenosine A3 receptor): agonist; GuideToPharmacology, TTD

Compound: MRS3558
